Organism: Canis lupus familiaris
Source: Gene Ontology annotations
Aspect: cellular component
Evidence codes: IEA electronic annotation

Genes annotated directly: part of, IEA (5):
- DDB1 (damage specific DNA binding protein 1)
- ERCC4
- ERCC8
- XPC
- CUL4A (cullin 4A)

Further genes annotated to more specific terms (9):
SLX4, RAD23B, XRCC1, XPA, ERCC3, ERCC5, ERCC1, A0A8I3NG29, BIVM

GO term: nucleotide-excision repair complex
Any complex formed of proteins that act in nucleotide-excision repair.
Identifier: GO:0000109
Parent terms: is a nuclear protein-containing complex
Child terms with annotated genes: nucleotide-excision repair factor 1 complex (4); nucleotide-excision repair factor 2 complex (1); nucleotide-excision repair factor 3 complex (3); ERCC4-ERCC1 complex (5); XPC complex (2)
